AMBN (Homo sapiens): relations recorded in MSigDB transcription factor motif sets

AMBN has its expression controlled by FOXJ2; GATA1; JUN; LEF1; MYOG; NFE2; PBX1; POU2F1; STAT5A; STAT5B.